cellular response to pH
Gallus gallus, Gene Ontology annotations

Any process that results in a change in state or activity of a cell (in terms of movement, secretion, enzyme production, gene expression, etc.) as a result of a pH stimulus. pH is a measure of the acidity or basicity of an aqueous solution.

Identifier: GO:0071467
Parent terms: is a response to pH; is a cellular response to abiotic stimulus
Child terms with annotated genes: cellular response to acidic pH (11); cellular response to alkaline pH (1)
Aspect: biological process
Evidence codes: IBA biological aspect of ancestor; IDA direct assay; IEA electronic annotation; ISS sequence or structural similarity

Genes annotated directly (3):
- GPR4 (G protein-coupled receptor 4): involved in, IBA
- ASIC1 (acid sensing ion channel subunit 1): involved in, IDA PMID:17882215
- HVCN1 (hydrogen voltage gated channel 1): involved in, IEA; ISS

Genes annotated directly: involved in, IEA (4):
PKD2L1 HYAL1 GPLD1 KCNK18

Further genes annotated to more specific terms (10):
- CHP1 (calcineurin like EF-hand protein 1)
- GPR65 (G protein-coupled receptor 65)
- INSRR (insulin receptor related receptor)
- KCNK3 (potassium two pore domain channel subfamily K member 3)
- KCNK9 (potassium two pore domain channel subfamily K member 9)
- SCNN1A (sodium channel epithelial 1 alpha subunit)
- SCNN1B (sodium channel epithelial 1 beta subunit)
- SCNN1D (sodium channel epithelial 1 delta subunit)
- SCNN1G (sodium channel epithelial 1 gamma subunit)
- TRPV1 (transient receptor potential cation channel subfamily V member 1)
